Organism: Arabidopsis thaliana
Source: Gene Ontology annotations
Aspect: molecular function
Evidence codes: IDA direct assay; IEA electronic annotation; IMP mutant phenotype; ISS sequence or structural similarity

Genes annotated directly (4):
- TOC132 (multimeric translocon complex in the outer envelope membrane 132): enables, ISS PMID:10646606
- PSY1R (Leucine-rich receptor-like protein kinase family protein): enables, IMP PMID:17989228
- GCR1 (G-protein-coupled receptor 1): enables, IEA
- TOC159 (translocon at the outer envelope membrane of chloroplasts 159): enables, IDA PMID:10646606

Further genes annotated to more specific terms (120):
ABCC5, ANX1, ANX2, AT1G15530, AT1G24650, AT1G52310, AT1G70110, AT1G70130, AT1G72180, AT2G01820, AT2G21480, AT2G23200, AT2G23950, AT2G29220, AT2G29250, AT2G41820, AT2G43690, AT2G43700, AT3G08870, AT3G21340, AT3G23750, AT3G45330, AT3G45390, AT3G45410, AT3G45420,
AT3G45430, AT3G45440, AT3G46760, AT3G53810, AT3G55550, AT3G59730, AT3G59740, AT3G59750, AT4G00300, AT4G02410, AT4G02420, AT4G04960, AT4G28350, AT4G29050, AT5G10290, AT5G38990, AT5G39000, AT5G49760, AT5G49770, AT5G59260, AT5G59270, AT5G59660, AT5G59670, AT5G59700, AT5G60270,
AT5G60280, AT5G60310, AT5G60320, AT5G61350, AT5G63710, AT5G65240, ATGLR1.2, BAK1, BRI1, BRL2, BRL3, Cand2, Cand8, CERK1, CR4, EFR, EMS1, ER, FER, FLS2, GLR1.1, GLR1.3, GLR1.4, GLR2, GLR2.1,
GLR2.2, GLR2.3, GLR2.4, GLR2.5, GLR2.6, GLR2.7, GLR2.8, GLR2.9, GLR3.3, GLR3.4, GLR3.5, GLR3.6, GLR5, GLUR2, HAE, HERK1, HK1, HK2, HK3, HLECRK, HT1, LEA4-5, LecRK-I.9, LECRKA4.1, LECRKA4.2,
LECRKA4.3, LYK3, NIK1, NIK2, NIK3, PR5K, RGS1, RK1, RK2, RK3, RLK, SARK, SERK1, SERK2, SERK4, SERK5, SOBIR1, TMK1, WOL, XIP1

GO term: transmembrane signaling receptor activity
Combining with an extracellular or intracellular signal and transmitting the signal from one side of the membrane to the other to initiate a change in cell activity or state as part of signal transduction.
Identifier: GO:0004888
Synonyms: transmembrane signalling receptor activity
Parent terms: is a signaling receptor activity
Child terms with annotated genes: G protein-coupled receptor activity (7); osmosensor activity (2); glutamate receptor activity (20); sulfonylurea receptor activity (1); cytokinin receptor activity (3); nucleotide receptor activity (1); transmembrane receptor protein kinase activity (92)
